Organism: Homo sapiens
Source: GTRD 20.06 (part 7 of 14)
Method: at least one ChIP-seq meta-cluster of the factor in the promoter, -1000 to +100 bp from the transcription start site

Bound genes, continued:
ENSG00000259953, ENSG00000259970, ENSG00000259983, ENSG00000259984, ENSG00000259987, ENSG00000259990, ENSG00000259996, ENSG00000260000, ENSG00000260005, ENSG00000260007, ENSG00000260014, ENSG00000260018, ENSG00000260031, ENSG00000260036, ENSG00000260051, ENSG00000260057, ENSG00000260081, ENSG00000260082, ENSG00000260092, ENSG00000260093, ENSG00000260101, ENSG00000260103, ENSG00000260109, ENSG00000260112, ENSG00000260113,
ENSG00000260123, ENSG00000260148, ENSG00000260152, ENSG00000260156, ENSG00000260165, ENSG00000260170, ENSG00000260173, ENSG00000260174, ENSG00000260186, ENSG00000260209, ENSG00000260213, ENSG00000260219, ENSG00000260233, ENSG00000260240, ENSG00000260247, ENSG00000260249, ENSG00000260255, ENSG00000260265, ENSG00000260274, ENSG00000260275, ENSG00000260281, ENSG00000260282, ENSG00000260285, ENSG00000260302, ENSG00000260328,
ENSG00000260338, ENSG00000260340, ENSG00000260342, ENSG00000260347, ENSG00000260350, ENSG00000260352, ENSG00000260357, ENSG00000260371, ENSG00000260403, ENSG00000260404, ENSG00000260410, ENSG00000260411, ENSG00000260413, ENSG00000260420, ENSG00000260430, ENSG00000260441, ENSG00000260443, ENSG00000260455, ENSG00000260459, ENSG00000260472, ENSG00000260475, ENSG00000260479, ENSG00000260483, ENSG00000260490, ENSG00000260493,
ENSG00000260498, ENSG00000260519, ENSG00000260521, ENSG00000260526, ENSG00000260537, ENSG00000260545, ENSG00000260549, ENSG00000260564, ENSG00000260565, ENSG00000260571, ENSG00000260572, ENSG00000260576, ENSG00000260584, ENSG00000260602, ENSG00000260608, ENSG00000260614, ENSG00000260622, ENSG00000260624, ENSG00000260641, ENSG00000260650, ENSG00000260657, ENSG00000260658, ENSG00000260668, ENSG00000260669, ENSG00000260682,
ENSG00000260688, ENSG00000260702, ENSG00000260714, ENSG00000260729, ENSG00000260735, ENSG00000260742, ENSG00000260774, ENSG00000260776, ENSG00000260778, ENSG00000260782, ENSG00000260803, ENSG00000260806, ENSG00000260812, ENSG00000260828, ENSG00000260836, ENSG00000260861, ENSG00000260870, ENSG00000260874, ENSG00000260882, ENSG00000260889, ENSG00000260892, ENSG00000260899, ENSG00000260905, ENSG00000260908, ENSG00000260910,
ENSG00000260914, ENSG00000260924, ENSG00000260927, ENSG00000260932, ENSG00000260944, ENSG00000260992, ENSG00000261002, ENSG00000261017, ENSG00000261029, ENSG00000261039, ENSG00000261045, ENSG00000261054, ENSG00000261067, ENSG00000261071, ENSG00000261084, ENSG00000261092, ENSG00000261130, ENSG00000261147, ENSG00000261197, ENSG00000261202, ENSG00000261208, ENSG00000261215, ENSG00000261220, ENSG00000261226, ENSG00000261232,
ENSG00000261233, ENSG00000261239, ENSG00000261242, ENSG00000261245, ENSG00000261259, ENSG00000261263, ENSG00000261265, ENSG00000261299, ENSG00000261303, ENSG00000261317, ENSG00000261319, ENSG00000261326, ENSG00000261333, ENSG00000261348, ENSG00000261349, ENSG00000261356, ENSG00000261369, ENSG00000261395, ENSG00000261416, ENSG00000261420, ENSG00000261423, ENSG00000261427, ENSG00000261429, ENSG00000261431, ENSG00000261437,
ENSG00000261439, ENSG00000261442, ENSG00000261448, ENSG00000261459, ENSG00000261461, ENSG00000261471, ENSG00000261472, ENSG00000261485, ENSG00000261487, ENSG00000261496, ENSG00000261514, ENSG00000261522, ENSG00000261548, ENSG00000261549, ENSG00000261553, ENSG00000261559, ENSG00000261574, ENSG00000261575, ENSG00000261582, ENSG00000261588, ENSG00000261590, ENSG00000261595, ENSG00000261604, ENSG00000261606, ENSG00000261608,
ENSG00000261611, ENSG00000261612, ENSG00000261614, ENSG00000261635, ENSG00000261645, ENSG00000261647, ENSG00000261672, ENSG00000261691, ENSG00000261711, ENSG00000261717, ENSG00000261719, ENSG00000261723, ENSG00000261725, ENSG00000261727, ENSG00000261759, ENSG00000261779, ENSG00000261793, ENSG00000261800, ENSG00000261804, ENSG00000261811, ENSG00000261832, ENSG00000261864, ENSG00000261884, ENSG00000261886, ENSG00000261965,
ENSG00000261970, ENSG00000262001, ENSG00000262096, ENSG00000262099, ENSG00000262141, ENSG00000262147, ENSG00000262222, ENSG00000262294, ENSG00000262302, ENSG00000262304, ENSG00000262352, ENSG00000262402, ENSG00000262420, ENSG00000262470, ENSG00000262481, ENSG00000262495, ENSG00000262560, ENSG00000262566, ENSG00000262583, ENSG00000262587, ENSG00000262633, ENSG00000262651, ENSG00000262660, ENSG00000262670, ENSG00000262678,
ENSG00000262681, ENSG00000262691, ENSG00000262703, ENSG00000262728, ENSG00000262759, ENSG00000262772, ENSG00000262801, ENSG00000262810, ENSG00000262818, ENSG00000262831, ENSG00000262855, ENSG00000262879, ENSG00000262898, ENSG00000262903, ENSG00000262920, ENSG00000262950, ENSG00000262953, ENSG00000262961, ENSG00000262962, ENSG00000263013, ENSG00000263017, ENSG00000263020, ENSG00000263045, ENSG00000263063, ENSG00000263082,
ENSG00000263096, ENSG00000263125, ENSG00000263146, ENSG00000263179, ENSG00000263212, ENSG00000263219, ENSG00000263293, ENSG00000263300, ENSG00000263307, ENSG00000263312, ENSG00000263326, ENSG00000263345, ENSG00000263366, ENSG00000263369, ENSG00000263370, ENSG00000263453, ENSG00000263460, ENSG00000263503, ENSG00000263505, ENSG00000263551, ENSG00000263585, ENSG00000263604, ENSG00000263606, ENSG00000263620, ENSG00000263627,
ENSG00000263682, ENSG00000263709, ENSG00000263729, ENSG00000263781, ENSG00000263787, ENSG00000263798, ENSG00000263809, ENSG00000263862, ENSG00000263884, ENSG00000263917, ENSG00000263934, ENSG00000263958, ENSG00000263963, ENSG00000264031, ENSG00000264057, ENSG00000264058, ENSG00000264066, ENSG00000264070, ENSG00000264116, ENSG00000264138, ENSG00000264148, ENSG00000264176, ENSG00000264187, ENSG00000264189, ENSG00000264193,
ENSG00000264245, ENSG00000264289, ENSG00000264300, ENSG00000264324, ENSG00000264341, ENSG00000264345, ENSG00000264373, ENSG00000264431, ENSG00000264435, ENSG00000264443, ENSG00000264458, ENSG00000264488, ENSG00000264527, ENSG00000264538, ENSG00000264545, ENSG00000264564, ENSG00000264570, ENSG00000264575, ENSG00000264589, ENSG00000264630, ENSG00000264655, ENSG00000264659, ENSG00000264663, ENSG00000264668, ENSG00000264697,
ENSG00000264714, ENSG00000264772, ENSG00000264813, ENSG00000264834, ENSG00000264845, ENSG00000264860, ENSG00000264907, ENSG00000264914, ENSG00000264920, ENSG00000264943, ENSG00000264970, ENSG00000264971, ENSG00000265008, ENSG00000265015, ENSG00000265028, ENSG00000265041, ENSG00000265060, ENSG00000265061, ENSG00000265099, ENSG00000265118, ENSG00000265136, ENSG00000265179, ENSG00000265257, ENSG00000265261, ENSG00000265293,
ENSG00000265313, ENSG00000265316, ENSG00000265342, ENSG00000265408, ENSG00000265415, ENSG00000265451, ENSG00000265460, ENSG00000265574, ENSG00000265626, ENSG00000265690, ENSG00000265698, ENSG00000265735, ENSG00000265750, ENSG00000265758, ENSG00000265794, ENSG00000265798, ENSG00000265799, ENSG00000265815, ENSG00000265818, ENSG00000265853, ENSG00000265883, ENSG00000265888, ENSG00000265897, ENSG00000265907, ENSG00000265916,
ENSG00000265934, ENSG00000265946, ENSG00000265982, ENSG00000266009, ENSG00000266013, ENSG00000266036, ENSG00000266050, ENSG00000266076, ENSG00000266101, ENSG00000266120, ENSG00000266149, ENSG00000266153, ENSG00000266155, ENSG00000266181, ENSG00000266202, ENSG00000266227, ENSG00000266256, ENSG00000266288, ENSG00000266296, ENSG00000266302, ENSG00000266304, ENSG00000266312, ENSG00000266364, ENSG00000266441, ENSG00000266445,
ENSG00000266448, ENSG00000266473, ENSG00000266501, ENSG00000266561, ENSG00000266575, ENSG00000266604, ENSG00000266648, ENSG00000266673, ENSG00000266718, ENSG00000266728, ENSG00000266736, ENSG00000266771, ENSG00000266802, ENSG00000266820, ENSG00000266824, ENSG00000266844, ENSG00000266858, ENSG00000266865, ENSG00000266885, ENSG00000266891, ENSG00000266904, ENSG00000266906, ENSG00000266907, ENSG00000266913, ENSG00000266920,
ENSG00000266923, ENSG00000266929, ENSG00000266933, ENSG00000266943, ENSG00000266946, ENSG00000266950, ENSG00000266955, ENSG00000266959, ENSG00000266960, ENSG00000266969, ENSG00000266973, ENSG00000266978, ENSG00000266981, ENSG00000266984, ENSG00000266994, ENSG00000267001, ENSG00000267002, ENSG00000267022, ENSG00000267036, ENSG00000267047, ENSG00000267048, ENSG00000267059, ENSG00000267063, ENSG00000267082, ENSG00000267084,
ENSG00000267088, ENSG00000267102, ENSG00000267110, ENSG00000267120, ENSG00000267121, ENSG00000267125, ENSG00000267129, ENSG00000267140, ENSG00000267144, ENSG00000267145, ENSG00000267146, ENSG00000267147, ENSG00000267148, ENSG00000267150, ENSG00000267153, ENSG00000267157, ENSG00000267166, ENSG00000267168, ENSG00000267173, ENSG00000267174, ENSG00000267178, ENSG00000267179, ENSG00000267180, ENSG00000267184, ENSG00000267188,
ENSG00000267191, ENSG00000267199, ENSG00000267209, ENSG00000267227, ENSG00000267228, ENSG00000267239, ENSG00000267245, ENSG00000267261, ENSG00000267265, ENSG00000267268, ENSG00000267278, ENSG00000267280, ENSG00000267282, ENSG00000267287, ENSG00000267299, ENSG00000267303, ENSG00000267312, ENSG00000267314, ENSG00000267319, ENSG00000267321, ENSG00000267322, ENSG00000267324, ENSG00000267325, ENSG00000267332, ENSG00000267334,
ENSG00000267335, ENSG00000267336, ENSG00000267340, ENSG00000267348, ENSG00000267352, ENSG00000267360, ENSG00000267370, ENSG00000267375, ENSG00000267376, ENSG00000267383, ENSG00000267385, ENSG00000267395, ENSG00000267396, ENSG00000267402, ENSG00000267404, ENSG00000267416, ENSG00000267417, ENSG00000267418, ENSG00000267422, ENSG00000267426, ENSG00000267432, ENSG00000267436, ENSG00000267441, ENSG00000267446, ENSG00000267452,
ENSG00000267463, ENSG00000267472, ENSG00000267475, ENSG00000267477, ENSG00000267480, ENSG00000267484, ENSG00000267487, ENSG00000267497, ENSG00000267506, ENSG00000267517, ENSG00000267518, ENSG00000267519, ENSG00000267530, ENSG00000267532, ENSG00000267533, ENSG00000267550, ENSG00000267552, ENSG00000267558, ENSG00000267561, ENSG00000267570, ENSG00000267581, ENSG00000267582, ENSG00000267583, ENSG00000267587, ENSG00000267590,
ENSG00000267591, ENSG00000267592, ENSG00000267594, ENSG00000267597, ENSG00000267598, ENSG00000267604, ENSG00000267618, ENSG00000267623, ENSG00000267624, ENSG00000267628, ENSG00000267630, ENSG00000267640, ENSG00000267642, ENSG00000267648, ENSG00000267653, ENSG00000267654, ENSG00000267656, ENSG00000267658, ENSG00000267661, ENSG00000267662, ENSG00000267676, ENSG00000267681, ENSG00000267691, ENSG00000267699, ENSG00000267706,
ENSG00000267708, ENSG00000267712, ENSG00000267714, ENSG00000267717, ENSG00000267733, ENSG00000267737, ENSG00000267740, ENSG00000267742, ENSG00000267745, ENSG00000267748, ENSG00000267750, ENSG00000267751, ENSG00000267764, ENSG00000267765, ENSG00000267767, ENSG00000267768, ENSG00000267778, ENSG00000267779, ENSG00000267799, ENSG00000267827, ENSG00000267852, ENSG00000267858, ENSG00000267895, ENSG00000267905, ENSG00000267952,
ENSG00000267980, ENSG00000267986, ENSG00000267990, ENSG00000268049, ENSG00000268061, ENSG00000268080, ENSG00000268105, ENSG00000268107, ENSG00000268133, ENSG00000268149, ENSG00000268157, ENSG00000268163, ENSG00000268173, ENSG00000268186, ENSG00000268187, ENSG00000268193, ENSG00000268222, ENSG00000268230, ENSG00000268266, ENSG00000268267, ENSG00000268279, ENSG00000268295, ENSG00000268336, ENSG00000268361, ENSG00000268364,
ENSG00000268400, ENSG00000268412, ENSG00000268434, ENSG00000268461, ENSG00000268510, ENSG00000268543, ENSG00000268560, ENSG00000268564, ENSG00000268575, ENSG00000268581, ENSG00000268582, ENSG00000268595, ENSG00000268614, ENSG00000268643, ENSG00000268660, ENSG00000268669, ENSG00000268723, ENSG00000268729, ENSG00000268744, ENSG00000268750, ENSG00000268758, ENSG00000268784, ENSG00000268790, ENSG00000268797, ENSG00000268804,
ENSG00000268823, ENSG00000268849, ENSG00000268858, ENSG00000268869, ENSG00000268870, ENSG00000268884, ENSG00000268889, ENSG00000268957, ENSG00000268975, ENSG00000268995, ENSG00000268997, ENSG00000269014, ENSG00000269019, ENSG00000269026, ENSG00000269028, ENSG00000269035, ENSG00000269037, ENSG00000269038, ENSG00000269054, ENSG00000269069, ENSG00000269095, ENSG00000269107, ENSG00000269110, ENSG00000269118, ENSG00000269119,
ENSG00000269139, ENSG00000269145, ENSG00000269148, ENSG00000269151, ENSG00000269153, ENSG00000269154, ENSG00000269172, ENSG00000269179, ENSG00000269181, ENSG00000269188, ENSG00000269242, ENSG00000269243, ENSG00000269253, ENSG00000269303, ENSG00000269304, ENSG00000269307, ENSG00000269321, ENSG00000269352, ENSG00000269383, ENSG00000269385, ENSG00000269388, ENSG00000269403, ENSG00000269458, ENSG00000269469, ENSG00000269471,
ENSG00000269473, ENSG00000269476, ENSG00000269495, ENSG00000269514, ENSG00000269516, ENSG00000269533, ENSG00000269540, ENSG00000269546, ENSG00000269547, ENSG00000269549, ENSG00000269580, ENSG00000269588, ENSG00000269590, ENSG00000269622, ENSG00000269637, ENSG00000269646, ENSG00000269678, ENSG00000269681, ENSG00000269693, ENSG00000269711, ENSG00000269737, ENSG00000269741, ENSG00000269749, ENSG00000269755, ENSG00000269761,
ENSG00000269763, ENSG00000269776, ENSG00000269800, ENSG00000269806, ENSG00000269811, ENSG00000269837, ENSG00000269848, ENSG00000269859, ENSG00000269896, ENSG00000269921, ENSG00000269939, ENSG00000269945, ENSG00000269954, ENSG00000269961, ENSG00000269966, ENSG00000269968, ENSG00000269998, ENSG00000270024, ENSG00000270069, ENSG00000270084, ENSG00000270090, ENSG00000270111, ENSG00000270132, ENSG00000270136, ENSG00000270149,
ENSG00000270177, ENSG00000270188, ENSG00000270200, ENSG00000270202, ENSG00000270228, ENSG00000270234, ENSG00000270249, ENSG00000270252, ENSG00000270257, ENSG00000270258, ENSG00000270269, ENSG00000270275, ENSG00000270299, ENSG00000270313, ENSG00000270316, ENSG00000270330, ENSG00000270332, ENSG00000270342, ENSG00000270343, ENSG00000270344, ENSG00000270352, ENSG00000270354, ENSG00000270378, ENSG00000270385, ENSG00000270393,
ENSG00000270402, ENSG00000270409, ENSG00000270411, ENSG00000270412, ENSG00000270419, ENSG00000270422, ENSG00000270423, ENSG00000270427, ENSG00000270433, ENSG00000270434, ENSG00000270435, ENSG00000270469, ENSG00000270495, ENSG00000270500, ENSG00000270503, ENSG00000270504, ENSG00000270506, ENSG00000270512, ENSG00000270513, ENSG00000270532, ENSG00000270533, ENSG00000270549, ENSG00000270562, ENSG00000270577, ENSG00000270578,
ENSG00000270591, ENSG00000270593, ENSG00000270598, ENSG00000270604, ENSG00000270607, ENSG00000270610, ENSG00000270611, ENSG00000270612, ENSG00000270614, ENSG00000270618, ENSG00000270623, ENSG00000270634, ENSG00000270652, ENSG00000270654, ENSG00000270664, ENSG00000270665, ENSG00000270666, ENSG00000270673, ENSG00000270680, ENSG00000270681, ENSG00000270682, ENSG00000270689, ENSG00000270699, ENSG00000270706, ENSG00000270708,
ENSG00000270711, ENSG00000270713, ENSG00000270714, ENSG00000270718, ENSG00000270719, ENSG00000270726, ENSG00000270745, ENSG00000270748, ENSG00000270754, ENSG00000270761, ENSG00000270764, ENSG00000270775, ENSG00000270778, ENSG00000270780, ENSG00000270781, ENSG00000270788, ENSG00000270790, ENSG00000270798, ENSG00000270799, ENSG00000270807, ENSG00000270808, ENSG00000270811, ENSG00000270814, ENSG00000270815, ENSG00000270822,
ENSG00000270839, ENSG00000270842, ENSG00000270846, ENSG00000270868, ENSG00000270870, ENSG00000270872, ENSG00000270876, ENSG00000270889, ENSG00000270892, ENSG00000270896, ENSG00000270897, ENSG00000270917, ENSG00000270919, ENSG00000270929, ENSG00000270945, ENSG00000270954, ENSG00000270957, ENSG00000270969, ENSG00000270975, ENSG00000270977, ENSG00000270980, ENSG00000270982, ENSG00000270987, ENSG00000270993, ENSG00000270997,
ENSG00000271002, ENSG00000271013, ENSG00000271018, ENSG00000271022, ENSG00000271025, ENSG00000271027, ENSG00000271028, ENSG00000271040, ENSG00000271047, ENSG00000271048, ENSG00000271063, ENSG00000271086, ENSG00000271099, ENSG00000271119, ENSG00000271128, ENSG00000271138, ENSG00000271149, ENSG00000271163, ENSG00000271173, ENSG00000271180, ENSG00000271181, ENSG00000271192, ENSG00000271196, ENSG00000271200, ENSG00000271202,
ENSG00000271216, ENSG00000271219, ENSG00000271220, ENSG00000271222, ENSG00000271230, ENSG00000271232, ENSG00000271248, ENSG00000271250, ENSG00000271251, ENSG00000271253, ENSG00000271257, ENSG00000271264, ENSG00000271267, ENSG00000271275, ENSG00000271307, ENSG00000271309, ENSG00000271332, ENSG00000271333, ENSG00000271335, ENSG00000271340, ENSG00000271343, ENSG00000271349, ENSG00000271361, ENSG00000271365, ENSG00000271370,
ENSG00000271380, ENSG00000271385, ENSG00000271395, ENSG00000271397, ENSG00000271400, ENSG00000271404, ENSG00000271412, ENSG00000271414, ENSG00000271418, ENSG00000271421, ENSG00000271430, ENSG00000271443, ENSG00000271474, ENSG00000271482, ENSG00000271483, ENSG00000271484, ENSG00000271490, ENSG00000271495, ENSG00000271500, ENSG00000271536, ENSG00000271538, ENSG00000271547, ENSG00000271569, ENSG00000271573, ENSG00000271576,
ENSG00000271578, ENSG00000271581, ENSG00000271586, ENSG00000271600, ENSG00000271606, ENSG00000271616, ENSG00000271654, ENSG00000271664, ENSG00000271680, ENSG00000271698, ENSG00000271707, ENSG00000271711, ENSG00000271714, ENSG00000271727, ENSG00000271741, ENSG00000271749, ENSG00000271779, ENSG00000271784, ENSG00000271810, ENSG00000271849, ENSG00000271853, ENSG00000271855, ENSG00000271857, ENSG00000271880, ENSG00000271888,
ENSG00000271918, ENSG00000271938, ENSG00000271949, ENSG00000271970, ENSG00000271980, ENSG00000271991, ENSG00000272053, ENSG00000272057, ENSG00000272068, ENSG00000272078, ENSG00000272081, ENSG00000272086, ENSG00000272104, ENSG00000272135, ENSG00000272139, ENSG00000272145, ENSG00000272146, ENSG00000272154, ENSG00000272160, ENSG00000272162, ENSG00000272170, ENSG00000272172, ENSG00000272180, ENSG00000272192, ENSG00000272195,
ENSG00000272205, ENSG00000272237, ENSG00000272250, ENSG00000272259, ENSG00000272269, ENSG00000272273, ENSG00000272277, ENSG00000272282, ENSG00000272297, ENSG00000272298, ENSG00000272299, ENSG00000272346, ENSG00000272367, ENSG00000272374, ENSG00000272381, ENSG00000272384, ENSG00000272400, ENSG00000272407, ENSG00000272410, ENSG00000272436, ENSG00000272438, ENSG00000272442, ENSG00000272446, ENSG00000272459, ENSG00000272476,
ENSG00000272502, ENSG00000272523, ENSG00000272524, ENSG00000272525, ENSG00000272556, ENSG00000272562, ENSG00000272617, ENSG00000272619, ENSG00000272639, ENSG00000272645, ENSG00000272647, ENSG00000272657, ENSG00000272661, ENSG00000272662, ENSG00000272663, ENSG00000272677, ENSG00000272679, ENSG00000272692, ENSG00000272693, ENSG00000272694, ENSG00000272710, ENSG00000272721, ENSG00000272734, ENSG00000272741, ENSG00000272752,
ENSG00000272762, ENSG00000272772, ENSG00000272789, ENSG00000272801, ENSG00000272822, ENSG00000272834, ENSG00000272853, ENSG00000272865, ENSG00000272869, ENSG00000272884, ENSG00000272888, ENSG00000272894, ENSG00000272896, ENSG00000272897, ENSG00000272911, ENSG00000272916, ENSG00000272921, ENSG00000272927, ENSG00000272931, ENSG00000272933, ENSG00000272967, ENSG00000272969, ENSG00000272980, ENSG00000272989, ENSG00000272994,
ENSG00000273004, ENSG00000273007, ENSG00000273015, ENSG00000273025, ENSG00000273046, ENSG00000273047, ENSG00000273049, ENSG00000273062, ENSG00000273066, ENSG00000273084, ENSG00000273088, ENSG00000273106, ENSG00000273129, ENSG00000273137, ENSG00000273142, ENSG00000273154, ENSG00000273155, ENSG00000273167, ENSG00000273171, ENSG00000273179, ENSG00000273184, ENSG00000273189, ENSG00000273217, ENSG00000273249, ENSG00000273257,
ENSG00000273269, ENSG00000273270, ENSG00000273272, ENSG00000273291, ENSG00000273297, ENSG00000273299, ENSG00000273331, ENSG00000273340, ENSG00000273341, ENSG00000273345, ENSG00000273432, ENSG00000273433, ENSG00000273444, ENSG00000273472, ENSG00000273485, ENSG00000273512, ENSG00000273536, ENSG00000273537, ENSG00000273571, ENSG00000273596, ENSG00000273612, ENSG00000273618, ENSG00000273623, ENSG00000273628, ENSG00000273654,
ENSG00000273674, ENSG00000273677, ENSG00000273704, ENSG00000273721, ENSG00000273724, ENSG00000273734, ENSG00000273750, ENSG00000273763, ENSG00000273767, ENSG00000273784, ENSG00000273796, ENSG00000273812, ENSG00000273851, ENSG00000273870, ENSG00000273908, ENSG00000273961, ENSG00000273997, ENSG00000273998, ENSG00000274006, ENSG00000274024, ENSG00000274051, ENSG00000274055, ENSG00000274064, ENSG00000274075, ENSG00000274086,
ENSG00000274114, ENSG00000274121, ENSG00000274149, ENSG00000274154, ENSG00000274167, ENSG00000274173, ENSG00000274214, ENSG00000274225, ENSG00000274245, ENSG00000274256, ENSG00000274259, ENSG00000274269, ENSG00000274293, ENSG00000274310, ENSG00000274317, ENSG00000274322, ENSG00000274328, ENSG00000274347, ENSG00000274353, ENSG00000274381, ENSG00000274396, ENSG00000274397, ENSG00000274414, ENSG00000274420, ENSG00000274430,
ENSG00000274446, ENSG00000274481, ENSG00000274520, ENSG00000274547, ENSG00000274549, ENSG00000274562, ENSG00000274594, ENSG00000274605, ENSG00000274647, ENSG00000274664, ENSG00000274693, ENSG00000274717, ENSG00000274721, ENSG00000274740, ENSG00000274748, ENSG00000274760, ENSG00000274775, ENSG00000274798, ENSG00000274800, ENSG00000274817, ENSG00000274823, ENSG00000274832, ENSG00000274845, ENSG00000274855, ENSG00000274864,
ENSG00000274874, ENSG00000274884, ENSG00000274915, ENSG00000274922, ENSG00000274930, ENSG00000274934, ENSG00000274949, ENSG00000275001, ENSG00000275015, ENSG00000275017, ENSG00000275033, ENSG00000275038, ENSG00000275069, ENSG00000275110, ENSG00000275130, ENSG00000275157, ENSG00000275198, ENSG00000275206, ENSG00000275210, ENSG00000275294, ENSG00000275312, ENSG00000275315, ENSG00000275359, ENSG00000275361, ENSG00000275372,
ENSG00000275386, ENSG00000275395, ENSG00000275406, ENSG00000275419, ENSG00000275437, ENSG00000275468, ENSG00000275503, ENSG00000275540, ENSG00000275559, ENSG00000275589, ENSG00000275609, ENSG00000275613, ENSG00000275630, ENSG00000275645, ENSG00000275646, ENSG00000275666, ENSG00000275674, ENSG00000275675, ENSG00000275693, ENSG00000275733, ENSG00000275756, ENSG00000275772, ENSG00000275785, ENSG00000275801, ENSG00000275833,
ENSG00000275834, ENSG00000275871, ENSG00000275875, ENSG00000275908, ENSG00000275915, ENSG00000275919, ENSG00000275929, ENSG00000275939, ENSG00000275942, ENSG00000275944, ENSG00000275945, ENSG00000275948, ENSG00000275956, ENSG00000276048, ENSG00000276055, ENSG00000276057, ENSG00000276058, ENSG00000276087, ENSG00000276089, ENSG00000276100, ENSG00000276105, ENSG00000276107, ENSG00000276116, ENSG00000276140, ENSG00000276141,
ENSG00000276156, ENSG00000276185, ENSG00000276189, ENSG00000276206, ENSG00000276210, ENSG00000276229, ENSG00000276302, ENSG00000276375, ENSG00000276386, ENSG00000276388, ENSG00000276426, ENSG00000276427, ENSG00000276428, ENSG00000276431, ENSG00000276460, ENSG00000276470, ENSG00000276494, ENSG00000276496, ENSG00000276521, ENSG00000276528, ENSG00000276530, ENSG00000276538, ENSG00000276563, ENSG00000276570, ENSG00000276586,
ENSG00000276609, ENSG00000276627, ENSG00000276632, ENSG00000276637, ENSG00000276664, ENSG00000276670, ENSG00000276675, ENSG00000276678, ENSG00000276680, ENSG00000276685, ENSG00000276706, ENSG00000276718, ENSG00000276722, ENSG00000276771, ENSG00000276784, ENSG00000276805, ENSG00000276828, ENSG00000276859, ENSG00000276884, ENSG00000276892, ENSG00000276949, ENSG00000276958, ENSG00000276991, ENSG00000277013, ENSG00000277035,
ENSG00000277041, ENSG00000277066, ENSG00000277072, ENSG00000277096, ENSG00000277108, ENSG00000277112, ENSG00000277119, ENSG00000277142, ENSG00000277143, ENSG00000277188, ENSG00000277192, ENSG00000277227, ENSG00000277252, ENSG00000277269, ENSG00000277290, ENSG00000277311, ENSG00000277320, ENSG00000277324, ENSG00000277357, ENSG00000277422, ENSG00000277426, ENSG00000277427, ENSG00000277444, ENSG00000277460, ENSG00000277465,
ENSG00000277469, ENSG00000277479, ENSG00000277493, ENSG00000277496, ENSG00000277502, ENSG00000277511, ENSG00000277524, ENSG00000277527, ENSG00000277541, ENSG00000277542, ENSG00000277553, ENSG00000277563, ENSG00000277572, ENSG00000277576, ENSG00000277577, ENSG00000277583, ENSG00000277598, ENSG00000277599, ENSG00000277602, ENSG00000277611, ENSG00000277655, ENSG00000277694, ENSG00000277705, ENSG00000277718, ENSG00000277732,
ENSG00000277752, ENSG00000277755, ENSG00000277757, ENSG00000277764, ENSG00000277766, ENSG00000277782, ENSG00000277809, ENSG00000277828, ENSG00000277830, ENSG00000277831, ENSG00000277867, ENSG00000277878, ENSG00000277907, ENSG00000277916, ENSG00000277922, ENSG00000277941, ENSG00000277957, ENSG00000277966, ENSG00000277967, ENSG00000277968, ENSG00000277971, ENSG00000277973, ENSG00000277981, ENSG00000277986, ENSG00000278013,
ENSG00000278020, ENSG00000278026, ENSG00000278041, ENSG00000278045, ENSG00000278050, ENSG00000278055, ENSG00000278077, ENSG00000278104, ENSG00000278106, ENSG00000278113, ENSG00000278144, ENSG00000278180, ENSG00000278181, ENSG00000278200, ENSG00000278217, ENSG00000278236, ENSG00000278275, ENSG00000278287, ENSG00000278324, ENSG00000278330, ENSG00000278333, ENSG00000278334, ENSG00000278342, ENSG00000278380, ENSG00000278382,
ENSG00000278400, ENSG00000278404, ENSG00000278406, ENSG00000278428, ENSG00000278451, ENSG00000278454, ENSG00000278498, ENSG00000278499, ENSG00000278513, ENSG00000278531, ENSG00000278572, ENSG00000278586, ENSG00000278589, ENSG00000278592, ENSG00000278616, ENSG00000278621, ENSG00000278643, ENSG00000278655, ENSG00000278667, ENSG00000278678, ENSG00000278683, ENSG00000278708, ENSG00000278736, ENSG00000278754, ENSG00000278773,
ENSG00000278778, ENSG00000278797, ENSG00000278819, ENSG00000278822, ENSG00000278863, ENSG00000278864, ENSG00000278865, ENSG00000278866, ENSG00000278872, ENSG00000278883, ENSG00000278885, ENSG00000278886, ENSG00000278891, ENSG00000278892, ENSG00000278896, ENSG00000278898, ENSG00000278901, ENSG00000278915, ENSG00000278918, ENSG00000278922, ENSG00000278924, ENSG00000278928, ENSG00000278934, ENSG00000278942, ENSG00000278945,
ENSG00000278948, ENSG00000278949, ENSG00000278952, ENSG00000278953, ENSG00000278957, ENSG00000278962, ENSG00000278963, ENSG00000278965, ENSG00000278966, ENSG00000278969, ENSG00000278971, ENSG00000278973, ENSG00000278977, ENSG00000278980, ENSG00000278982, ENSG00000278986, ENSG00000278989, ENSG00000278993, ENSG00000278995, ENSG00000278997, ENSG00000278998, ENSG00000278999, ENSG00000279001, ENSG00000279005, ENSG00000279009

Factor: RUNX1 (RUNX family transcription factor 1)
